Gene list: Reproductive tract infection
Species: Homo sapiens
Database: Enrichr library DisGeNET
Set type: genes associated with a disease
Resource: https://www.disgenet.org

Genes (14):
- B2M (beta-2-microglobulin)
- BSG (basigin (Ok blood group))
- CAT (catalase)
- CCR5 (C-C motif chemokine receptor 5)
- CD38 (CD38 molecule)
- CD79A (CD79a molecule)
- HSPA14 (heat shock protein family A (Hsp70) member 14)
- HSPD1 (heat shock protein family D (Hsp60) member 1)
- LOC102723407 (immunoglobulin heavy variable 4-38-2-like)
- MBL2 (mannose binding lectin 2)
- MBL3P (mannose-binding lectin family member 3, pseudogene)
- TLR2 (toll like receptor 2)
- TLR4 (toll like receptor 4)
- TNF (tumor necrosis factor)
